InterPro Predicted Protein Domain Annotations
Organism: Homo sapiens
Source: Harmonizome
Protein domains predicted for gene products based on sequence similarity to known domain signatures

## Transducer of regulated CREB activity
Genes: CRTC1, CRTC2, CRTC3

## Protein of unknown function DUF3508
Genes: CFAP206

## c-Fos/v-Fos
Genes: FOS

## Haem oxygenase
Genes: HMOX1, HMOX2

## Leucine zipper protein 2
Genes: LUZP2

## Reeler domain
Genes: FRRS1, RELN, SPON1

## Membrane insertase OXA1/ALB3/YidC
Genes: COX18, OXA1L

## Protein of unknown function DUF4505
Genes: C8orf82

## Protohaem IX farnesyltransferase, mitochondria
Genes: COX10

## Hexokinase
Genes: GCK, GNE, HK1, HK2, HK3, HKDC1

## Protein of unknown function DUF4534
Genes: TMEM217

## Protein of unknown function DUF4630
Genes: C2orf72

## Girdin
Genes: CCDC88A

## Fringe
Genes: LFNG, MFNG, RFNG

## Carbonic anhydrase 9
Genes: CA9

## Protein of unknown function DUF1632, TMEM144
Genes: TMEM144

## P2X6 purinoceptor
Genes: P2RX6

## Peptidase S54, rhomboid
Genes: PARL, RHBDF1, RHBDF2, RHBDL1, RHBDL2, RHBDL3

## Phospholipid methyltransferase
Genes: PEMT

## Sister chromatid cohesion protein Dcc1
Genes: DSCC1

## Protein of unknown function DUF1180
Genes: FAM174C, FAM174A, FAM174B

## Complement factor B
Genes: CFB

## FANCI solenoid 1 cap
Genes: FANCI

## Neuropeptide B/W receptor 1
Genes: NPBWR1

## Centrosomal protein KIAA1731
Genes: CEP295

## F-box only protein 11
Genes: FBXO11

## Prostacyclin (prostanoid IP) receptor
Genes: PTGIR

## Domain of unknown function DM14
Genes: CC2D1A, CC2D1B

## Hid-1
Genes: HID1

## Apolipoprotein B receptor
Genes: APOBR

